# nucleoside diphosphate metabolic process

Organism: Escherichia coli K-12
Source: Gene Ontology annotations
Aspect: biological process
Evidence codes: IBA biological aspect of ancestor

The chemical reactions and pathways involving a nucleoside diphosphate, a compound consisting of a nucleobase linked to a deoxyribose or ribose sugar esterified with diphosphate on the sugar.

Genes annotated directly (1):
- adk (adenylate kinase): involved in, IBA

Further genes annotated to more specific terms (23):
- gpmA (2,3-bisphosphoglycerate-dependent phosphoglycerate mutase)
- tmk (Tmk)
- tpiA (triose-phosphate isomerase)
- pyrH (UMP kinase)
- fbaA (fructose-bisphosphate aldolase class II)
- pgi (glucose-6-phosphate isomerase)
- glk (glucokinase)
- pykA (pyruvate kinase 2)
- nrdB (ribonucleoside-diphosphate reductase 1 subunit beta)
- gpmM (2,3-bisphosphoglycerate-independent phosphoglycerate mutase)
- pfkB (6-phosphofructokinase 2)
- yghR (putative ATP-binding protein YghR)
- eno (enolase)
- pgk (phosphoglycerate kinase)
- gmk (guanylate kinase)
- mdh (malate dehydrogenase)
- pykF (pyruvate kinase 1)
- pfkA (6-phosphofructokinase 1)
- nrdA (ribonucleoside-diphosphate reductase 1 subunit alpha)
- ytjC (putative phosphatase)
- mutT (8-oxo-dGTP diphosphatase)
- gapA (glyceraldehyde-3-phosphate dehydrogenase A)
- yghT (putative ATP-binding protein YghT)

Identifier: GO:0009132
Synonyms: nucleoside diphosphate metabolism
Parent terms: is a nucleoside phosphate metabolic process
Child terms with annotated genes: nucleoside diphosphate biosynthetic process (6); nucleoside diphosphate catabolic process (16); purine nucleoside diphosphate metabolic process (18); pyrimidine nucleoside diphosphate metabolic process (4); ribonucleoside diphosphate metabolic process (20)
